# endoplasmic reticulum membrane organization

Organism: Xenopus tropicalis
Source: Gene Ontology annotations
Aspect: biological process
Evidence codes: IBA biological aspect of ancestor; ISS sequence or structural similarity

A process that is carried out at the cellular level which results in the assembly, arrangement of constituent parts, or disassembly of an endoplasmic reticulum membrane.

Genes annotated directly (2):
- vapb (VAMP (vesicle-associated membrane protein)-associated protein B and C): involved in, IBA
- steep1 (STING1 ER exit protein 1): acts upstream of or within, ISS (part of endoplasmic reticulum to Golgi vesicle-mediated transport) | involved in, IBA

Further genes annotated to more specific terms (5):
atl2 atl3 rtn3 rtn4 vcpip1

Identifier: GO:0090158
Synonyms: endoplasmic reticulum membrane organisation
Parent terms: is a membrane organization; part of endoplasmic reticulum organization
Child terms with annotated genes: endoplasmic reticulum membrane fusion (1); endoplasmic reticulum tubular network membrane organization (4)
